Pyridoxal phosphate-responsive seizures ORPHA:79096
Homo sapiens, Enrichr library Orphanet Augmented 2021

Set type: genes associated with a disease
Resource: http://www.orphadata.org/

Genes (101):
POLDIP2, MOCOS, LDHA, DAP3, FAHD1, NIT2, FAH, SLC35F6, THEM6, LETM1, ADI1, PYCR3, SPR, EARS2, SCARB1, FTCDNL1, SUMF2, SDSL, LACTB2, RWDD2B, IDH3A, ACY1, HIBADH, AIMP2, CLPB,
NAA20, TARS2, GFM1, SDHB, MCCC2, MRPS23, MRPL24, CHCHD2, C1orf53, AIFM1, TRUB2, GOT2, MRPS7, CISD3, GNPNAT1, MRPS35, GSTZ1, OXSM, CHCHD4, PNPO, ETFA, PTCHD3P1, XYLB, SLC25A10, NFS1,
MTCH2, TSFM, ABCF2, MRPS16, PCBD1, ECE2, SRPRB, ECHS1, PCCB, PGAM5, GSS, BPNT1, MDH2, MTHFD1, NCEH1, SDHA, GRPEL1, EHHADH, TRAP1, KICS2, SLC39A11, LTAP1, MRPS18B, GLRX2, MRRF,
TACO1, EIF2S1, SFXN4, DNAJA3, CCDC47, MRPL40, MRPL46, ADK, AK2, TXNRD2, ACAT1, NAXE, TEKT4P2, PRDX3, BOLA3, PHB1, COMT, AFMID, DUXAP9, NUDT19, BRI3BP, DARS2, COQ9, COX15, MRPL19,
SHMT1
